Gene set: msh4
Species: Homo sapiens
Database: Harmonizome dataset GeneRIF Biological Term Annotations
Description: mutS homolog 4. This gene encodes a member of the DNA mismatch repair mutS family. This member is a meiosis-specific protein that is not involved in DNA mismatch correction, but is required for reciprocal recombination and proper segregation of homologous chromosomes at meiosis I. This protein and MSH5 form a heterodimer which binds uniquely to a Holliday Junction and its developmental progenitor, thus provoking ADP-ATP exchange, and stabilizing the interaction between parental chromosomes during meiosis double-stranded break repair. [provided by RefSeq, Aug 2011] (NCBI Entrez Gene Database, 4438)
Set type: biological term
Association: gene-biological term associations from literature-supported statements describing functions of genes
Measurement: association by literature curation

Genes (5):
SYCP3, DNMT3L, MSH5, MSH4, XPO1
